GO term: ubiquitin-like protein transferase activity
Species: Caenorhabditis elegans
Database: Gene Ontology annotations
Description: Catalysis of the transfer of a ubiquitin-like from one protein to another via the reaction X-ULP + Y = Y-ULP + X, where both X-ULP and Y-ULP are covalent linkages. ULP represents a ubiquitin-like protein.
Identifier: GO:0019787
Synonyms: small conjugating protein transferase activity
Parent terms: is a aminoacyltransferase activity; is a catalytic activity, acting on a protein
Child terms with annotated genes: ubiquitin-protein transferase activity (143); NEDD8 transferase activity (3); SUMO transferase activity (9); ubiquitin-like protein conjugating enzyme activity (27); ubiquitin-like protein ligase activity (118); UFM1 transferase activity (2)
Aspect: molecular function
Evidence codes: IBA biological aspect of ancestor; IEA electronic annotation

Genes annotated directly (3):
- atg-10 (Ubiquitin-like-conjugating enzyme ATG10): enables, IEA; IBA
- atg-3 (Ubiquitin-like-conjugating enzyme ATG3): enables, IEA
- D2085.7 (Integrase): enables, IBA

Further genes annotated to more specific terms (158):
znf-598, R05G6.4, ubc-12, Y48G1C.12, zhp-3, F56D2.5, spat-3, dcn-1, ubc-17, ubc-15, ubc-25, ubc-18, gid-2, ari-1.3, uev-2, ubc-8, ufl-1, rbx-2, brd-1, marc-3, Y57A10A.31, ufc-1, apc-11, sli-1, ZK993.5,
ubc-9, ari-1.2, plr-1, ubc-16, arc-1, pdr-1, marc-4, Y92H12A.2, uev-3, ZK993.2, zhp-1, mgrn-1, T02C1.2, ubc-20, atg-5, F56D2.2, herc-1, C45G7.4, hrdl-1, brc-1, F10G7.10, mig-32, prp-19, ari-1.1, marc-6,
trim-21, cyn-4, lin-41, F10D7.5, ZC13.1, ubc-14, rfp-1, C55A6.1, din-1, ubc-22, etc-1, T05A12.4, rnf-145, gei-17, let-70, Y71H2AM.3, ubc-13, toe-4, nhl-1, rnf-121, rbx-1, C17H11.6, ufd-2, ubc-1, cpna-1,
H10E21.5, glo-4, mib-1, marc-2, C14B1.3, wwp-1, ubc-26, ebax-1, C10E2.2, cpna-2, prx-2, rnf-1, kcmf-1, Y53G8AR.5, rnf-126, C56A3.4, F16A11.1, ubc-7, lep-2, hecw-1, rbpl-1, pqn-87, T20F5.6, zhp-4, madd-2,
H05L14.2, ubr-4, ubc-24, marc-1, ubc-6, C26B9.6, C36B1.9, sel-11, trul-1, apc-10, ubc-19, marc-5, C01G6.4, nhl-3, miz-1, C06A5.8, ubr-1, oxi-1, lgg-3, Y71F9AL.10, rnf-5, par-2, hecd-1, F40G9.17, ari-2,
rnf-113, prx-10, C28G1.10, maea-1, peli-1, tam-1, T22C1.1, R06C7.2, T01G5.7, brap-2, ari-1.4, Y54E10A.11, zhp-2, tag-314, siah-1, ZK1248.11, ntl-4, T20F5.7, C34F6.7, rpm-1, ubr-5, Y105E8A.14, C02B8.6, C18B12.4, ubc-3,
Y49F6B.9, nhl-2, eel-1, rle-1, nse-1, grif-1, Y38F1A.2, ubc-21
